Gene set: PF-382
Species: Homo sapiens
Database: Harmonizome dataset GDSC Cell Line Gene Expression Profiles
Set type: cell line
Association: gene-cell line associations by differential expression of gene across cell lines
Measurement: gene expression by microarray

High expression (358):
ZNF200, RBM12, ZNF230, ZNF10, RORB, MSL2, QRICH1, ZNF443, DYRK1A, ZNF586, PLCG1, ALDH1A2, ZNF93, CDK6, RIF1, NUP98, CCR9, IGBP1, RBM39, SNRPN, KIF15, SFMBT1, HMGN1, ADNP, MC3R,
ZNF682, SHANK1, ZKSCAN4, BRIP1, PCBP2, ZNF43, EPHB6, CPSF6, ZNF266, ZBED4, INCENP, GDF10, ELOVL5, MKI67, RIC8B, CNOT8, ZNF430, CD1A, MED28, CYTH1, HNRNPM, PPWD1, TRIM13, CRYZL1, CD1B,
TOX, TUBB, SIX6, DPP8, PLK4, ADPRH, ZKSCAN8, C9, XRCC1, UGP2, ZNF195, FAM111A, OR3A2, LY6G5C, ELOVL4, ASF1A, CD3G, NKX3-1, TUBGCP5, MARCHF5, ZNF646, CARF, SGF29, OCLM, CDKN2D,
IKZF5, NKTR, QSER1, ZNF91, DGKE, ZNF675, ZMYM2, RHOH, INSRR, CEP70, BDH2, SF3B1, PTENP1, LCK, CDK5RAP3, ZNF12, SCAND2P, MGC40069, MTMR10, ENTPD4, YPEL1, MSL3, KRT2, PTPRJ, GNRH1,
PNN, SLC25A40, PTCRA, ADAM20, SON, LARP7, E2F8, CD1C, TIA1, KDM4D, ZNF141, ABCB7, ARHGAP19, PDE6H, OGN, CD1E, MAL, CD8A, FBXL14, ZNF273, HP1BP3, ZNF222, ZNF423, NXF1, ZNF227,
NCAPH, GRAP2, DLEU2, IP6K2, CHUK, CENPU, ZNF85, PRG3, NR2C1, ADAM5, ZC3H11A, KMT5A, ADA, MGA, HDAC4, TAL1, DIP, THYN1, GMCL1, S1PR2, SPTA1, CD3E, SLC4A5, PRKCZ, TRAT1,
KIF14, LMBR1L, MAP3K7, ZNF614, MGAT4A, RFXAP, ZNF529, CHI3L2, MKRN3, SMC2, GAL3ST4, CASP6, CSTF1, DGKA, ZBTB1, AVPR1A, NOTCH1, MRE11, TTC33, OR2W1, BCL11B, CYP2A7P1, ARID4A, TENT5C, KATNA1,
MAPKAPK5, PPARA, CHAF1B, BUB3, MAP1LC3C, KIF3A, HMGN4, CEP85, THAP9, KIF24, KIF11, CASP3, RMST, CEP43, RC3H2, PRPS1L1, RHO, MAPRE2, DCP2, USP20, ORC2, MARF1, LZTFL1, MYL4, ARPP21,
CRY1, GPRASP1, ARID1A, STAT5B, UBASH3A, DDX5, OXT, OR7A10, TCF7, PTEN, TFDP2, KPNA5, CCL19, ZNF235, RSBN1, BRWD1, COPS2, ZNF711, MACO1, CD3D, NRN1, LRRC36, SLA, CEP41, GTF3C3,
KBTBD2, MAML3, CHFR, DNAH3, CRISP1, DDX23, RANBP6, PEX5, ATL2, CBFA2T3, DHX8, BTN2A2, RAPGEF1, MAPK4, TTF1, SEC24B, NCAPD3, ARSF, MTF2, SH2D1A, TSPAN7, TTK, FLJ11710, DNAJA4, RASA2,
PLCL1, LEF1, CORIN, GPR32, CCNB2, ZSCAN32, ZNF75D, TPSG1, DNTT, ULK1, ITK, RCOR3, ASPM, NASP, PRKCQ, RBBP6, BARD1, SUMO3, ZNF84, TCF20, PROP1, ANKRD49, CPNE1, SACM1L, GYS2,
EIF3FP2, CSNK1G1, COL19A1, KHDRBS1, COPS3, DCUN1D2, SCAF4, KIF2A, RUNX1, TRIM25, CRP, ZP4, KCNAB3, BTN2A1, CEP57, ZNF671, NUCB2, CCNL1, MED17, ZNF137P, ZMYM5, SATB1, PHF7, HCG4B, HERC3,
ZNF304, NDST3, SRSF3, TSHR, NFATC3, ZNF140, CD1D, CD6, FYB1, DIDO1, RNF138, OR2B2, KRT1, PTBP3, SCAF8, CNOT6, ADNP2, OR2H1, AGBL2, CEACAM3, ZNF460, BUB1B, CTRL, NEIL3, NR2C2,
SLC35F5, LIMD1, MSH2, U2AF1, CCNC, PLXDC1, GTSE1, CD247, H3-3B, RPGR, CHST11, LOC440792, RBM4, HNRNPD, MAML1, CRNN, FRG1, RPP14, PCLAF, ARHGEF7, RAG1, SCD5, RNF122, VENTXP1, ZNF280B,
RPE65, CLK1, CHCHD7, ZCCHC4, ZNF136, GMFG, LILRA3, LCP2

Low expression (180):
NAGLU, ECPAS, COQ2, ARHGEF11, NECAB3, MPST, PRDX4, HRAS, WDFY3, PTPN12, PLCE1, TIMM8A, PYGL, AP2A2, TSC22D3, SLC36A1, CHST8, CD63, ZNF593, OGDH, GLRX2, NAA10, ACACA, SDC4, DGCR11,
PCK2, TST, POR, KDM5C, PIGK, RGS3, RHBDF2, IQSEC1, BMAL1, EPRS1, CYC1, GSN, TSPAN9, TBL2, PDPN, MLST8, SIRT2, ADCY9, SAMHD1, GOLIM4, EIF4E2, COLGALT1, PIGQ, PPFIBP2, PLOD1,
TUT1, LOC81691, MRPL24, COX10, CAMSAP2, YIF1A, POLL, PEA15, BCL3, ERI2, ST7, ZSCAN9, TSC22D2, TBK1, EPHX1, FXN, UEVLD, SRPRB, UGGT2, FASN, RTN2, ZNHIT2, IMPACT, TBX6, POLR2L,
NSMF, ARHGEF12, ARL2, ARHGEF10L, SCO2, IPO4, COA4, ADAP1, GPAA1, DNAJB2, VCL, LAMA2, PSEN2, PUS7, WDR4, COPS7A, THBS1, SLC39A4, NUDCD3, TMC7, ATP6AP1, CYP51A1, EPB41L1, TSC22D4, FOCAD,
VPS33A, TXNDC5, SLC5A2, SERTAD3, MED8, NANS, G6PC3, THAP10, OBSL1, HLA-DMA, ACY1, PYCR1, UBE3C, NCLN, LLGL2, AGAP1, COX5B, MRPL33, MGAT4B, SOX13, RAB1A, ACBD4, GRINA, ANKRD2, PLCB3,
RRP9, FIS1, OCRL, MGST3, APLP2, PEMT, FLOT2, TRAK2, NUBPL, DOCK6, FNDC3B, FMNL2, MMACHC, MINDY1, ZSCAN12, APP, ACTN4, SHC1, SLC25A13, GATAD1, SCRIB, CAPNS1, RIOX2, PEX11A, PRRG2,
ISOC2, DNAAF5, ERLIN2, BCL2L2, PSMB5, KLHL2, PPP1R26, WDR43, PTPRG, MAOA, NOMO2, KIAA0319L, ATP5MC1, STEAP3, ITGBL1, BNC2, SYT1, GRK5, MGST2, NT5DC3, PCBD1, FBXL15, DOLK, HAMP, TEAD4,
CD151, FGFBP1, ESR1, CA5BP1, EIF2S1
